# MAP kinase kinase activity

Organism: Candida tropicalis MYA-3404
Source: Gene Ontology annotations
Aspect: molecular function
Evidence codes: IEA electronic annotation

Catalysis of the concomitant phosphorylation of threonine (T) and tyrosine (Y) residues in a T-X-Y motif in the activation loop of a MAP kinase (MAPK) substrate.

Genes annotated directly (2):
- HST7 (mitogen-activated protein kinase kinase): enables, IEA
- PBS2 (mitogen-activated protein kinase kinase): enables, IEA

Identifier: GO:0004708
Synonyms: ERK activator kinase activity; MAPK activator activity; MAPKK activity
Parent terms: is a protein serine/threonine/tyrosine kinase activity
